# congenital disorder of glycosylation type IIe

Organism: Homo sapiens
Source: Rat Genome Database disease ontology annotations
Evidence codes: EXP inferred from experiment; IAGP association of genotype and phenotype

A congenital disorder of glycosylation type II that has material basis in a mutation of the COG7 gene on chromosome 16p12.2.

Genes annotated directly (2):
- CEP290 (centrosomal protein 290): IAGP from ClinVar PMID:16682970
- COG7 (component of oligomeric golgi complex 7): EXP from CTD; IAGP from ClinVar; IAGP from OMIM; 8 more

Identifier: DOID:0070257
Synonyms: carbohydrate deficient glycoprotein syndrome type IIe; CDG2E; CDG IIE; CDGIIE; CDG syndrome type IIe; COG7-CDG
Parent terms: is a congenital disorder of glycosylation type II; is a autosomal recessive disease
